Pathway: Tetrahydrofolate biosynthesis
Species: Homo sapiens
Database: PANTHER Pathway, Enrichment Map gene sets
Identifier: P02742

Genes (5):
- DHFR (dihydrofolate reductase)
- DHFR2 (dihydrofolate reductase 2)
- FPGS (folylpolyglutamate synthase)
- GCH1 (GTP cyclohydrolase 1)
- TYMS (thymidylate synthetase)
